Gene list: positive regulation of neuron maturation (GO:0014042)
Species: Drosophila melanogaster
Database: FlyEnrichr library GO Biological Process 2018
Set type: genes annotated to a Gene Ontology biological process

Genes (13):
- Arf1 (ADP ribosylation factor 1)
- bsk (basket)
- ctp (cut up)
- Cul1 (Cullin 1)
- Dhc64C (Dynein heavy chain 64C)
- EcR (Ecdysone receptor)
- InR (Insulin-like receptor)
- Pi3K92E (Phosphatidylinositol 3-kinase 92E)
- Roc1a (Regulator of cullins 1a)
- Sec71 (Secretory 71)
- slmb (supernumerary limbs)
- Sox14 (Sox box protein 14)
- spn-F (spn-F)
